Organism: Homo sapiens
Source: Harmonizome dataset PFOCR Pathway Figure Associations 2024
Set type: pathway
Association: protein-pathway associations extracted from figures in published literature
Measurement: association by literature curation

Genes (8):
- AR (androgen receptor)
- CYP11A1 (cytochrome P450 family 11 subfamily A member 1)
- CYP11B1 (cytochrome P450 family 11 subfamily B member 1)
- CYP11B2 (cytochrome P450 family 11 subfamily B member 2)
- HSD11B2 (hydroxysteroid 11-beta dehydrogenase 2)
- HSD17B1 (hydroxysteroid 17-beta dehydrogenase 1)
- HSD17B2 (hydroxysteroid 17-beta dehydrogenase 2)
- HSD17B3 (hydroxysteroid 17-beta dehydrogenase 3)

Gene set: PMC2715501__F1
Study background (Pathway Figure Optical Character Recognition, )
Study: PMC2715501
Link: https://pfocr.wikipathways.org/figures/PMC2715501__F1.html
